Transcription factor: DMRTA1 (DMRT like family A1)
Species: Homo sapiens
Database: ChEA3 tissue library, muscle
Content: genes co-expressed with the factor in samples of this tissue

Co-expressed genes (300):
RP11-80H18.3, ASF1A, GTPBP8, ACBD5, SENP2, RCHY1, C17orf75, GIN1, OXR1, COPS4, NDUFA9, ZNF658B, MRO, NEDD1, NUDT6, LIAS, CBR4, TCAIM, NDUFB5, ACADSB, ISCA1, DNAJC28, TATDN3, NKIRAS1, QRSL1,
FDX1, LRRC28, PNPLA4, SPX, MAP10, UFSP2, FBXO3, NTPCR, PPID, PEX12, DBT, ZCCHC10, DNAJC19, PDHX, SLC25A46, ABRAXAS2, OARD1, NGLY1, LYRM2, CISD1, COX15, PLA2G12A, MIMS1, CCDC121, HIBCH,
SMIM19, FAABTP, DENND1B, MAP2K4, CAPZA2, CCDC91, C5orf22, NDUFAF6, MRPL44, LYRM7, AP5M1, SDHD, NDUFA5, SUCLA2, RNF128, ZNF181, GUF1, ZNF639, STAU2, POLB, SCRN3, NAA30, TRIM69, CCDC110, MRPS10,
NDUFAF7, NDUFAF4, KIAA1143, MTRF1, ANAPC16, NT5C3A, NMNAT1, MRS2, TRMT1L, MRPL35, DUSP28, ATP23, CRBN, CLPX, COA8, PTPN20, FASTKD2, CNGA1, CNBD2, MRPS35, LDAF1, THAP9, CUL2, MAPDA, NDUFAF5,
ARL14EP, TIMM21, KCTD6, COQ2, ALKBH8, PIGH, ANKRD46, HELQ, PTGR2, FYTTD1, HSF2, RMP64, RMDN1, FBXL17, OSGEPL1, FBXO45, GPN3, KBTBD7, ZBTB6, NUBPL, CDC37L1, SPRYD7, CCDC43, RAD1, SELENOK,
FAM227B, MLH1, MKKS, E2F6, ZNF658, THAP5, PDIK1L, BTBD1, PHTF2, ISCA2, KLHL32, HS3ST5, SUCLG2, OMA1, SMIM13, DZIP3, PPP1CB, PEX11A, POPDC3, MRPL48, AP1S2, EBAG9, C11orf71, NIPSNAP2, MYNN,
DNAJA2, LACTB2, MRPS17, GNPAT, NIPSNAP3B, DNAJC24, SIRT5, SOCS6, CNEP1R1, ZCWPW2, MAIP1, HDIP1, RPP14, EMC4, DDX59, YIPF7, ZNF252P, AMN1, CEP20, PTCD2, NDUFAB1, CADM2, ATF1, COPS5, YIPF6,
PEX13, KAT2B, PANK1, CIAO2A, ASCC1, TMLHE, LAMTOR3, KBTBD3, LYPLAL1, COQ5, ARMC8, APOO, RTN4IP1, XK, MMAA, ANKRD20A19P, MPC2, NNT, WBP4, UBXN2A, DHRS7B, MED7, NDUFS4, COQ3, AKAP19,
ETNPPL, RWDD2B, COQ7, FAM220A, PRKRA, HBS1L, DLAT, PPP1R1C, SDHB, ETFBKMT, POLR2M, PIGX, LIPT2, ACAT1, HMGCL, AKAP7, CGRRF1, USP38, FECH, NARS2, IDE, NDUFAF1, HIBADH, KANSL2, OXSM,
TOGARAM1, MTNAP1, FBXL5, NUDT12, LSMEM1, AKTIP, NRG4, MMADHC, MEMO1, TIMMDC1, SLC25A40, ARMC1, FAM47E-STBD1, ALKBH1, GGTA2P, SIRT4, ACYP2, PHYH, OSER1, GHITM, RNF170, NXPE3, TPMT, ZFAND4, DDO,
STRADB, GFM1, ABCB7, KRR1, PLEKHF2, TAPT1, MLF1, SMIM20, MRPS7, PRKAB2, SMIM30, XTBD1, MIA2, SLC9A2, COX18, MRPS27, MRPL50, MTERF3, DPP8, CUTC, CUL5, GOLGA6A, PKIA, GADL1, PLAAT1,
HEBP2, CFAP263, PDCD2L, ZNF25, YAF2, MRPS33, ACADM, RABL3, MRPL39, LGALSL, HSDL2, NR1I3, SLC25A12, EPM2A, NDUFC1, MCEE, ELP3, COXFA4, ZNHIT3, ALDH6A1, SUCLG1, SLC25A26, TMEM182, DUS4L, RDX
